Kinase: MTOR (mechanistic target of rapamycin kinase)
Species: Homo sapiens
Database: KEA3, PhosD.All library
Content: substrates predicted by PhosD

Predicted substrates (463):
WNK4, KPNB1, GGA1, OVOL2, ABL1, DNAAF5, SGK1, WDR1, NASP, SH2B2, FOXO3, RBBP4, PRKAA2, YY1, ZFP57, NUP133, MAPK13, IQGAP2, PALS1, DOHH, RPS6KA1, SP1, RIMS2, KDM1A, EIF3A,
CAMK2A, NEK11, CSE1L, ZNF106, ZNF3, CUL4A, PRKCD, TNS1, SMARCA2, PRKDC, PRKCE, NEDD4, PARD3, NEDD4L, FKBP4, CAND1, TBC1D4, CSK, DEPTOR, SYMPK, WWOX, SP3, KHDRBS1, RIPOR2, PREX2,
ARHGEF7, BRD3, SPAG9, BTAF1, LATS2, HSF1, HINFP, RMDN3, ERBB3, PHLDB1, MXD1, PRPF3, PKN2, TAF5, ZHX1, RPS6KB1, SOS1, DVL2, PDZK1, KAT2B, HIF1A, YAP1, KPNA2, GLI1, CEBPZ,
HNRNPK, PIM1, EZR, FBXW7, COPG1, PIK3CA, ARHGEF6, FOXP1, APC, PI4K2B, CDK4, DOK4, NCBP1, IQGAP1, IRS4, HSF2, PPP1R9A, SMARCA4, TTC5, EIF3E, WDR77, AKT1, GCN1, BTRC, ATG16L1,
TAF1, IGF2BP2, GTF3C3, CDC20, BTK, PASK, PHLDB2, TP53BP2, MAP2K1, ECT2, PRP4K, PHLPP2, PLK1, SNRNP40, AHNAK, MAPK7, RAF1, PHLPP1, TIAM1, MLST8, SORBS2, PREX1, PPP2R2A, NEK6, IQGAP3,
OCLN, TCF12, GNB1, PSMD9, EIF3I, TJP2, CDK6, HIVEP2, PPID, SDCBP, TTC27, HTT, ZNF281, WAPL, WT1, NTRK1, CDK1, GSK3B, FXR2, AMBRA1, FOXO4, SEC13, ZNF121, PLD2, IPO13,
MAPKAPK2, IPO7, HUWE1, MATR3, UNC45A, AFAP1, RICTOR, KPNA3, HSPBP1, PSME4, CILK1, GTF2F1, ZNF428, ATAD2, XPO1, BRD8, TTC14, BAZ2A, CUL2, SUGT1, MPDZ, CAMK2D, FOXO1, ZNF426, STRAP,
ASB7, USF1, CAMKK1, MTA1, TRAPPC10, MED16, MAPK1, BARD1, PAN2, FBXW11, CUL1, RGS6, IKBKB, PSMD2, TRMT1L, CKAP5, CUL4B, NF2, ERBIN, STK11, TNK2, PRKACA, MAPKAPK3, UPF2, CXXC1,
ULK1, KIDINS220, NOC2L, ZBTB17, STAG2, IRS1, DDB1, SPEG, MARK4, IRAK2, CIP2A, DAB2IP, PDS5B, OSBPL10, ITSN2, SF3B3, ELMO1, GNB5, NCAPG2, AKAP8, SRPK1, PRPF40A, ETV3, OXSR1, PRKCA,
RAE1, MAPK12, ARHGEF2, U2SURP, CDC6, MOK, PLA2G6, CHEK1, MAPK8, EPB41L2, STK3, MPP1, LRRK1, SRRM1, RPS6KA6, GTF3C2, BAG3, AURKA, CTNNB1, DLG3, ANKS1A, PPP1R9B, PPP2R2B, DNMT1, WWTR1,
MAPK11, PLXNA1, CHUK, TBP, SUZ12, TRIB2, NFKBIB, E2F3, ZSCAN20, MAPK14, MAPK3, STUB1, RAPSN, CSNK2A2, P3H1, COPG2, PLRG1, PTPN14, CAMK1D, PLCG1, ZNF638, GRB10, PCF11, PSMD5, NEK9,
WDFY3, ZNF655, CLTC, CLK2, GAB2, CLK3, SYK, RPTOR, EED, MYBBP1A, MYC, SRPK3, KAT2A, TRIP12, HEATR1, BCR, KPNA4, GLIS2, CDK12, SF3A2, RBM25, ARAF, STK4, GAB1, SF3B1,
EP300, PKN1, FBXW8, AMOT, ZNF839, TONSL, TRIM28, IRS2, PAK1, EXOC8, SEC31B, MAX, ILK, MAP2K4, P4HA1, NCAPD3, PSMD3, HSF4, GSK3A, KHSRP, FKBP8, GNB3, IRAK1, DYNC1I2, SMARCC2,
MTOR, PATJ, PDLIM7, BRD7, MARK2, FMR1, ZBTB3, SYNPO2, TSC2, LRBA, ANKRD39, MAP3K5, PSMD6, ST13, CLK1, LYN, RPA2, PDS5A, CDK9, MTA2, TNPO3, EVL, EGFR, ZNF277, FHOD1,
KMT2A, ADNP, TTI1, MAPKAPK5, AP2A1, RASAL3, API5, PIN1, PPP2R1A, EIF3C, TOM1L2, PRKCQ, MAP3K11, DAXX, PDLIM3, CUL3, IPO11, CTNND1, TTC3, IGF2BP3, EEF2K, GNB2, EHMT2, MAPK8IP2, PRKCZ,
XPO5, XPO7, RANBP2, CSNK2A1, WNK1, TTC32, CREBBP, CDK17, NFKBIE, PDCD11, SRRM2, DIAPH3, AMOTL2, PDZD2, NOTCH1, TRIB3, PRKAA1, RPS6KB2, SRC, PRPF19, UBR2, ASB8, PLXNB1, GRK5, IPO9,
SPTBN1, LRPPRC, PPP2R5A, PSMD12, SPAG16, CAMKK2, AP3D1, STK16, PCBP1, CNOT9, MAPK9, USP9X, STK38, LIN7C, CDK8, PAK6, MAP3K8, MMS19, COPE, XPOT, PA2G4, DCLK1, APPL1, CHKA, FKBP5,
LATS1, HEATR3, NHERF2, SRPK2, NFKBIA, FUBP1, TCF3, BAG2, IGF2BP1, IPO4, PDPK1, IBTK, EIF3B, CUL5, PRPF6, BRAF, ATP6V1H, WDR5, UTP15, MAPK8IP1, SMARCC1, UBQLN1, PAK2, MST1R, RIF1,
DNM2, AURKB, HMGB1, ARMC6, CLK4, COPS4, METAP2, COPB2, LRRK2, SYNGAP1, TRRAP, MNT, CDKN2A
